# Hermansky-Pudlak syndrome 7

Organism: Danio rerio
Source: Alliance of Genome Resources disease annotations
Evidence codes: IEA electronic annotation

A Hermansky-Pudlak syndrome that has material basis in homozygous mutation in the DTNBP1 gene on chromosome 6p22.3.

Associated genes (2):
- dtnbp1b (dystrobrevin binding protein 1b): implicated via orthology, IEA based on DTNBP1 (Hsa), Dtnbp1 (Mmu)
- dtnbp1a (dystrobrevin binding protein 1a): implicated via orthology, IEA based on DTNBP1 (Hsa), Dtnbp1 (Mmu)

Identifier: DOID:0060545
Synonyms: DTNBP1-RELATED CONDITION; HPS7
Parent terms: is a Hermansky-Pudlak syndrome
